Organism: Homo sapiens
Source: Harmonizome dataset GO Biological Process Annotations 2025
Set type: biological process
Association: gene-biological process associations from curated gene annotations
Measurement: association by literature curation

Genes (33):
VPS72, SIPA1L1, LRRK2, ZDHHC15, CDKL5, SRCIN1, LZTS3, ABHD17C, TANC1, ABI2, TANC2, FCGR2B, DOCK1, IL1RAPL1, RHOG, WNT5A, CDK5, PPFIA2, ARHGAP22, ABHD17B, ABI3, HOMER1, EPHA4, CDK5R1, ARC,
CYFIP2, KIF1A, ABHD17A, VPS35, SHANK3, ARHGAP44, APP, PDLIM5

Gene list: regulation of postsynapse organization
Link: http://amigo.geneontology.org/amigo/term/GO:0099175
